Organism: Homo sapiens
Source: Gene Ontology annotations (part 2 of 12)
Aspect: cellular component
Further genes annotated only to more specific terms: 1052
Evidence codes: EXP inferred from experiment; HDA high-throughput direct assay; IBA biological aspect of ancestor; IC inferred by curator; IDA direct assay; IEA electronic annotation; IGI genetic interaction; IMP mutant phenotype; IPI physical interaction; ISO sequence orthology; ISS sequence or structural similarity; NAS non-traceable author statement; TAS traceable author statement

Genes annotated directly, continued:
- PAX3: is active in, IBA | located in, EXP PMID:21965087; IEA
- FIBP: is active in, IBA | located in, IDA PMID:9806903; TAS PMID:9806903; IEA
- REV1: is active in, IBA | located in, EXP PMID:22266823; IEA
- JUND: is active in, IEA | located in, NAS PMID:20102225; IEA
- TRMT6: is active in, IBA | located in, NAS PMID:16043508; ISS; IEA
- DDX17: is active in, IBA | located in, EXP PMID:12138182; EXP PMID:12595555; EXP PMID:17226766; EXP PMID:17699760; 6 more
- DUSP16: is active in, IBA | located in, IDA (existence overlaps cellular response to leptomycin B) PMID:11489891; IDA PMID:11489891; IEA
- RPL15: located in, HDA (part of sperm) PMID:21630459; IDA PMID:25468996
- FABP5: is active in, IBA | located in, IDA PMID:24692551; IEA
- CENPP: is active in, IBA | located in, NAS PMID:36085283; IEA
- BARD1: located in, IDA PMID:14636569; IDA PMID:15265711; IMP PMID:15632137; NAS PMID:18171670; 4 more
- FAM170A: is active in, IBA | located in, IDA PMID:20162441; IDA PMID:39868537; ISS; IEA
- LINC01134: is active in, IDA PMID:35477447
- LBH: is active in, IBA | located in, IDA PMID:17390236; IDA PMID:20587334; IEA
- NKX3-1: is active in, IBA | located in, NAS PMID:11137288; IDA PMID:18757402; IDA PMID:19263243; IC PMID:20855495; 1 more
- FSTL3: located in, IDA PMID:16150905; IEA
- U2SURP: is active in, IBA | located in, IDA PMID:20858735; IEA
- SPN: located in, EXP PMID:15003504; IEA
- TRIM66: is active in, IBA | located in, IDA PMID:25593309; IEA
- PIWIL2: is active in, IBA | located in, IDA PMID:28025795; IEA
- DRG2: located in, IDA PMID:29915238; IEA
- BUD13: located in, IDA PMID:29360106; EXP PMID:29361316; NAS PMID:31744343; IMP PMID:35670808; 1 more
- ZNF589: is active in, IBA | located in, IDA PMID:23665872; IEA
- SRRM2 (serine/arginine repetitive matrix 2): located in, IDA PMID:28062851; IDA PMID:28076346; EXP PMID:28502770; EXP PMID:29301961; 4 more
- CNOT8: located in, IDA PMID:9820826; IEA
- NCBP3: is active in, IBA | located in, IDA PMID:26382858; IEA
- RPL18: located in, HDA (part of sperm) PMID:21630459
- PIR: located in, EXP PMID:20089166; IDA PMID:9079676; TAS PMID:9079676; IEA
- TMCO2: located in, HDA (part of sperm) PMID:21630459
- POLR2H: located in, NAS PMID:23150253; IDA PMID:30190595; EXP PMID:33335104; NAS PMID:33558764; 2 more
- HIKESHI: is active in, IBA | located in, IDA PMID:22541429; IEA
- TSBP1 (testis expressed basic protein 1): located in, HDA (part of sperm) PMID:21630459
- TAF11: located in, EXP PMID:23332750; IEA
- BEND2: located in, IDA PMID:31429579; IEA
- RPP21: located in, NAS PMID:30454648
- PAXIP1: is active in, IBA | located in, IDA PMID:15456759; IDA PMID:17690115; IEA
- BEX2: is active in, IBA | located in, EXP PMID:16314316; IEA
- RPS8: located in, HDA (part of sperm) PMID:21630459
- PCYT1A: located in, IDA PMID:10480912; IEA
- OGA: located in, IDA PMID:11341771; IEA
- NABP1 (nucleic acid binding protein 1): located in, IDA PMID:19683501; IEA
- EXTL3: located in, EXP PMID:19158046; IEA
- ST18 (ST18 C2H2C-type zinc finger transcription factor): is active in, IBA | located in, IDA PMID:15489893; IEA
- TMEM115: located in, IDA (part of epithelial cell; part of cervix epithelium) PMID:17973242
- RSPH1: is active in, IBA | located in, HDA PMID:16780588; HDA (part of sperm) PMID:21630459
- OSER1: located in, IDA PMID:39164296
- ZBTB32: located in, IDA PMID:10572087; IEA
- POLR3F: located in, EXP PMID:33335104; NAS PMID:33558764; IEA
- TRMT112: is active in, IBA | located in, IDA PMID:26214185; IDA PMID:34948388
- SEM1: located in, EXP PMID:26833090; IEA
- DNPEP: located in, HDA (part of sperm) PMID:21630459
- CSTF2: located in, EXP PMID:11598190; IMP PMID:32816001; NAS PMID:34230059; IEA
- HMGA2: is active in, IBA | located in, HDA PMID:16791210; IDA PMID:16901784; IDA PMID:17078040; IDA PMID:17324944; 1 more
- NCAPH2: is active in, IBA | located in, EXP PMID:14532007; IEA
- YAF2: is active in, IBA | located in, IDA PMID:11593398; IEA
- NRIP1: is active in, IBA | located in, IDA PMID:11266503; IDA PMID:12773562; IDA PMID:7641693; IEA
- PPM1A: is active in, IBA | located in, IDA PMID:16751101; IEA
- UBE2N: is active in, IBA | located in, IDA PMID:16129784; IDA PMID:19340006; IEA
- MYH10: located in, HDA (part of sperm) PMID:21630459
- PPP3CA-DT: is active in, IDA PMID:32440474 | located in, IEA
- GPX4 (glutathione peroxidase 4): is active in, IBA | located in, HDA (part of sperm) PMID:21630459; IEA
- PBXIP1: is active in, IBA | located in, IDA PMID:10825160; EXP PMID:12360403; IEA
- FAM111A (FAM111 trypsin like peptidase A): is active in, IBA | located in, IDA PMID:23093934; IDA PMID:24561620; EXP PMID:37607234; IEA
- PEX19: located in, IMP PMID:12924628
- RBM7: is active in, IBA | located in, IDA PMID:21855801; ISS; IEA
- NONO: is active in, IBA | located in, IDA PMID:15790595; EXP PMID:22416126; EXP PMID:28712728; TAS PMID:9360842; 2 more
- KRT73: located in, HDA (part of sperm) PMID:21630459
- SUMO3: is active in, IBA | located in, IDA PMID:21965678; IEA
- IRF3 (interferon regulatory factor 3): is active in, IDA PMID:10805757; IDA PMID:25636800; IDA PMID:31340999; IDA PMID:36603579; 1 more | located in, IDA PMID:17079289; IDA PMID:18818105; EXP PMID:31340999; EXP PMID:31413131; 3 more
- APPL2: located in, IDA PMID:15016378; IDA PMID:18034774; IEA
- SNRPC: located in, NAS PMID:21113136; EXP PMID:2136774; IEA
- MYCNOS: located in, IDA PMID:24391509; IEA
- FYN: located in, EXP PMID:15537652; IEA; ISS (part of cardiac muscle cell) PMID:27525436
- RIBC2: located in, HDA (part of sperm) PMID:21630459
- PINK1: located in, IDA PMID:24798695
- KBTBD2: located in, IDA PMID:27708159
- IRF4: is active in, IBA | located in, IC PMID:12374808; IMP PMID:36917008; IEA
- EN1 (engrailed homeobox 1): is active in, IBA | located in, IDA (part of dopaminergic neuron) PMID:24399192; IEA
- ELF1: is active in, IBA | located in, IC PMID:14970218; IDA PMID:19674970; IEA
- CEP350: located in, EXP PMID:15615782; IEA
- AKAP8L: is active in, IBA | located in, EXP PMID:10748171; TAS PMID:10761695; IDA PMID:11402034; IEA
- CITED1 (Cbp/p300 interacting transactivator with ED-rich tail 1): is active in, IBA | located in, IDA PMID:16864582; IDA PMID:8901575; IDA PMID:9434189; IEA
- XIAP: is active in, IBA | located in, EXP PMID:15665297; IDA PMID:22304967; IEA
- MAPK7: is active in, IBA | located in, IDA PMID:18588859; IDA PMID:22869143; IDA PMID:23043106; IEA
- IER5 (immediate early response 5): located in, IDA PMID:25816751; IEA
- LOXL2: located in, TAS PMID:16096638; IDA PMID:22204712; IDA PMID:24414204; IEA
- AGER: located in, EXP PMID:33918759; IDA PMID:36807739; IEA
- ID1: is active in, IBA | located in, IC PMID:15138269; IEA
- SARNP: is active in, IBA | located in, NAS PMID:11356193; IEA
- BRCA2: is active in, IBA | located in, IDA PMID:14636569; IDA PMID:17286961; NAS PMID:19369211; EXP PMID:24013206; 4 more
- ZPR1: is active in, IBA | located in, IDA PMID:11283611; TAS PMID:8650580; IDA PMID:9852145; IEA
- DONSON: is active in, IBA | located in, IDA PMID:28191891; IEA
- ATF1: located in, NAS PMID:12871976; NAS PMID:1655749; EXP PMID:29983246; IDA PMID:8798441; 1 more
- PDHB: located in, HDA (part of sperm) PMID:21630459
- MRPL19: located in, IDA PMID:10942595
- ASCL1: located in, IDA (part of neuroendocrine cell) PMID:12858003; IDA PMID:17507989; IDA PMID:18311112; ISS; 1 more
- NAF1: located in, IMP PMID:27510903; IEA
- NEIL1: is active in, IBA | located in, IDA PMID:17611195; IEA
- TRERF1: is active in, IDA PMID:11349124 | located in, IDA PMID:16371131; IEA
- KLF5: is active in, IBA | located in, EXP PMID:15735697; IEA
- NUPR2: is active in, IBA | located in, IDA PMID:25899918; IEA
- EIF4G1 (eukaryotic translation initiation factor 4 gamma 1): located in, IDA PMID:17984221; IMP PMID:18426977; IEA
- EXO5 (exonuclease 5): is active in, IBA | located in, IDA PMID:23095756; IEA
- WWP2: located in, IDA PMID:19274063; IEA
- ROPN1 (rhophilin associated tail protein 1): located in, HDA (part of sperm) PMID:21630459
- PIP5K1A: located in, IDA PMID:15157668; IEA
- NXF5: is active in, IBA | located in, IDA PMID:11566096; IEA
- OSGEP: located in, IDA PMID:27903914; IDA PMID:28805828; IEA
- HELB: located in, IDA PMID:15146062; IEA
- CDK6: is active in, IBA | located in, IDA PMID:14985467; IEA
- NFYA: located in, IDA PMID:15243141; IDA PMID:15964792; TAS PMID:2266139; IEA
- EIF4E: located in, EXP PMID:10856257; EXP PMID:11423616; IDA PMID:12554669; IDA PMID:1384058; 3 more
- PPIL2: located in, IDA PMID:11435423; IDA PMID:15946952; TAS PMID:8660300; IEA
- GINS4: located in, NAS PMID:17467990; IDA PMID:22474384; IEA
- SMURF1: is active in, IDA PMID:12519765
- YBX1: is active in, IBA | located in, EXP PMID:12604611; EXP PMID:14718551; EXP PMID:15806160; TAS PMID:3174636; 1 more
- ZFP91: is active in, IDA PMID:34936696; IBA | located in, EXP PMID:12738986; IEA
- GK: located in, EXP PMID:15845384; IDA PMID:15845384; IEA
- S100A4 (S100 calcium binding protein A4): is active in, IBA | located in, IDA PMID:12118070; IDA PMID:15033494; EXP PMID:23752197; IEA
- POLR2B: located in, IDA PMID:30190595; IDA PMID:9852112; IEA
- PRPF38A: located in, IDA PMID:28781166; IEA
- E2F4: located in, NAS PMID:23842645; IEA
- TKFC: located in, HDA (part of sperm) PMID:21630459
- PPP1R13B: is active in, IBA | located in, IDA PMID:11684014; IEA
- MORC2: is active in, IBA | located in, EXP PMID:20225202; IDA PMID:23260667; EXP PMID:28581500; IEA
- PRSS37: located in, HDA (part of sperm) PMID:21630459
- PSMA1 (proteasome 20S subunit alpha 1): is active in, IDA PMID:34711951; IBA | located in, EXP PMID:12181345; HDA (part of sperm) PMID:21630459; NAS PMID:32134919; NAS PMID:33019542; 2 more
- POLR2M: located in, IDA PMID:30190595; IEA
- MYEF2: is active in, IBA | located in, IDA PMID:8455629; IEA
- IZUMO4 (IZUMO family member 4): located in, HDA (part of sperm) PMID:21630459
- MPHOSPH6: located in, IDA (existence overlaps mitotic interphase) PMID:8885239
- UNG: is active in, IBA | located in, EXP PMID:15967827; EXP PMID:17101234; EXP PMID:22521144; NAS PMID:9016624; 2 more
- SOX1 (SRY-box transcription factor 1): is active in, IBA | located in, NAS PMID:9337405; IEA
- RECQL: located in, IDA PMID:31772289; IDA PMID:35025765; TAS PMID:7961977; IEA
- INTS6: is active in, IDA PMID:34004147; IDA PMID:39032490 | located in, EXP PMID:11939413; IDA PMID:23904267; NAS PMID:32647223; IEA
- PSMD13: is active in, IBA | located in, HDA (part of sperm) PMID:21630459
- EGLN3: is active in, IBA | located in, EXP PMID:12163023; IDA PMID:12615973; IEA
- AIM2: is active in, IEA | located in, EXP PMID:15582594; IEA
- CTBP1-DT: located in, IDA PMID:35849344; IEA
- PRMT1: is active in, IBA | located in, IDA PMID:10749851; EXP PMID:11387442; EXP PMID:16879614; IEA
- MAB21L2: located in, IDA PMID:25719200; IEA
- MLF1: is active in, IBA | located in, HDA (part of sperm) PMID:21630459; ISS; IEA
- SNRPD1: located in, EXP PMID:11991638; IDA PMID:14524621; IMP PMID:14524621; NAS PMID:21113136; 9 more
- PGBD3: located in, EXP PMID:26218421; IEA
- KHDC3L: located in, IDA PMID:25542835; IDA PMID:31609975; ISS; IEA
- FAM50A: is active in, IBA | located in, IDA; IDA PMID:32703943; NAS PMID:9339379; IEA
- HEMK2 (HemK methyltransferase 2, ETF1 glutamine and histone H4 lysine): located in, IDA PMID:34948388; ISS; IEA
- OTX2: is active in, IBA | located in, EXP PMID:19414065; IDA (part of dopaminergic neuron) PMID:24399192; IEA
- OIP5 (Opa interacting protein 5): is active in, IBA | located in, IDA PMID:17284516; IEA
- UPF2: located in, IDA PMID:14636577; IDA PMID:21829167
- PARP1: is active in, IDA PMID:22464733; IDA PMID:27256882; IDA PMID:34102106; IDA PMID:35393539; 1 more | located in, IDA PMID:17177976; EXP PMID:21799911; IDA PMID:22504299; EXP PMID:23230272; 3 more
- MYT1: located in, NAS PMID:1280325; IEA
- ESRP1: located in, IDA PMID:19285943; IEA
- NCOA4 (nuclear receptor coactivator 4): located in, EXP PMID:24910095; TAS PMID:8643607; IEA
- MSL1: located in, IDA PMID:15561718; IDA PMID:16227571; IEA
- CFAP68: located in, EXP PMID:10873569; IEA
- HMBOX1: is active in, IBA | located in, EXP PMID:16825764; EXP PMID:19728927; IDA PMID:19757162; IEA
- SFN: located in, IDA PMID:31906564; IDA PMID:41511042; ISS; IEA
- CAMTA2: is active in, IBA | located in, IDA PMID:16678093; IEA
- PBX2: is active in, IBA | located in, IDA PMID:18973687; IEA
- PPP1CA: is active in, IBA | located in, IDA PMID:11739654; EXP PMID:17965019; HDA (part of sperm) PMID:21630459; IEA
- THORLNC (testis associated oncogenic lncRNA): is active in, IDA PMID:29245011
- ZNF445: is active in, IBA | located in, IDA PMID:30602440; IEA
- H3C1: is active in, IBA | located in, HDA (part of sperm) PMID:21630459; IDA PMID:21636898; IDA PMID:22720776; IEA
- CWF19L2: located in, IDA PMID:41422678; IEA
- RBAK: is active in, IBA | located in, TAS PMID:10702291; IEA
- ZFP69B: is active in, IBA | located in, IDA PMID:29851555; IEA
- HMGB1: is active in, IBA | located in, EXP PMID:12231511; EXP PMID:17114460; IDA PMID:19223331; EXP PMID:20819940; 8 more
- FAF1: is active in, IBA | located in, IDA PMID:15596450; IDA PMID:26842564; IEA
- PRPF4: located in, EXP PMID:25383878; EXP PMID:26912367; IDA PMID:28781166; NAS PMID:30975767; 4 more
- REST: is active in, IBA | located in, IDA PMID:10734093; EXP PMID:11741002; IDA PMID:11741002; IDA PMID:16417580; 12 more
- CLIC1: located in, EXP PMID:12681486; TAS PMID:16130169; HDA PMID:16791210; EXP PMID:9139710; 1 more
- NKAP: is active in, IBA | located in, EXP PMID:14550261; IEA
- EFCAB6: located in, IPI PMID:12612053; IEA
- EYA1: is active in, IBA | located in, EXP PMID:12500905; IDA PMID:19234442; IDA PMID:19497856; IEA
- GTF3C6: located in, IDA PMID:17409385; IEA
- HAS3: part of, IEA
- LSM2: located in, IDA PMID:10523320; EXP PMID:11991638; IDA PMID:26912367; EXP PMID:28781166; 2 more
- TRIM14: located in, EXP PMID:35145029; IEA
- JPT1: is active in, IBA | located in, EXP PMID:21323578; IEA
- FOXC1: is active in, IBA | located in, IDA PMID:11179011; IDA PMID:11562355; IDA PMID:11782474; IDA PMID:14506133; 14 more
- USP5: is active in, IBA | located in, EXP PMID:29567855; EXP PMID:37534934; IEA
- FANCE: located in, NAS PMID:11001585; IEA
- ZPBP: located in, HDA (part of sperm) PMID:21630459
- NF1: located in, IEA; ISS PMID:1550670
- PPT1: located in, IDA PMID:10992246
- DHX16: located in, IDA PMID:20423332; EXP PMID:20841358; IDA PMID:25296192; IDA PMID:29360106; 2 more
- RPS6KA4: located in, IDA PMID:11035004; IDA PMID:9792677; IEA
- USP10: is active in, IBA | located in, IDA PMID:20096447; IDA PMID:24845384; IEA
- CEBPG: is active in, IBA | located in, NAS PMID:20102225; NAS PMID:23661758; ISS; IEA; 1 more
- GSX2: is active in, IBA | located in, IMP PMID:31412107; IEA
- NOC4L: located in, IDA PMID:28012024; IEA
- IL33: located in, EXP PMID:12819012; EXP PMID:17185418; EXP PMID:21734074; IEA | part of, IDA PMID:18787100; IDA PMID:18836528; IDA PMID:21357533; IDA PMID:22215666
- ZFP64: is active in, IBA | located in, EXP PMID:27353377; IEA
- FBXL19: located in, EXP PMID:29522376; IEA
- DUX1: is active in, IBA | located in, TAS PMID:9736770; IEA
- ACTL6A: located in, IDA PMID:18026119; IEA
- HDAC1 (histone deacetylase 1): located in, IDA PMID:10846170; IDA PMID:18347167; IDA PMID:18936100; IDA PMID:20523938; 5 more
- WDR11: located in, EXP PMID:20887964; IDA PMID:29263200; IEA
- NUTM1: located in, EXP PMID:17934517; IEA
- SH3BGRL: located in, TAS PMID:16130169; IEA
- CBX3: located in, IDA PMID:17540172; EXP PMID:28977666; IEA
- DROSHA (drosha ribonuclease III): is active in, IBA | located in, EXP PMID:10948199; EXP PMID:16906129; EXP PMID:22118463; IEA
- ADRA1A: located in, IDA PMID:22120526
- POU4F1: located in, EXP PMID:12934100; ISS; IEA
- SLC39A9 (solute carrier family 39 member 9): located in, IDA PMID:25014355; IEA
- H3Y1 (H3.Y histone 1): is active in, IBA | located in, EXP PMID:20819935; IEA
- ILF3: located in, NAS PMID:10400669; IDA PMID:10749851; IDA PMID:11739746; IDA PMID:21123651; 5 more
- TWIST2: is active in, IBA | located in, IDA PMID:11062344; IEA
- SMARCA5: is active in, IBA | located in, IDA PMID:10655480; EXP PMID:12434153; IDA PMID:12972596; EXP PMID:15543136; 2 more
- AKAP13: located in, EXP PMID:9627117; IEA
- ITGB3BP: located in, TAS PMID:10490654; NAS PMID:36085283; IEA
- H1-7: is active in, IBA | located in, HDA (part of sperm) PMID:21630459; ISS; IEA
- CASP7: is active in, IDA PMID:16374543; IDA PMID:19617626; IDA PMID:21555521; IDA PMID:22464733 | located in, IDA (existence overlaps erythrocyte differentiation) PMID:17167422; IDA PMID:17167422; IEA
- TSC1: located in, ISS (part of hippocampal pyramidal neuron)
- SHOC2: located in, IDA PMID:19684605; IEA
- KCTD1: is active in, IBA | located in, IDA PMID:19115315; EXP PMID:38113115; IEA
- CUL3: is active in, IBA | located in, EXP PMID:10500095; EXP PMID:22085717; IDA PMID:23213400; IEA
- POLR2A: is active in, IDA PMID:17996703; TAS PMID:29849146 | located in, IDA PMID:14580349; IDA PMID:16109376; EXP PMID:26566685; EXP PMID:28076779; 4 more
- SETD6: is active in, IBA | located in, IDA PMID:21131967; IEA
- DLST: located in, HDA (part of sperm) PMID:21630459; IDA PMID:29211711; IEA
- ZNF207: is active in, IBA | located in, IDA PMID:24462186; IDA PMID:24462187; IEA
- KMT5A: is active in, IBA | located in, EXP PMID:12086618; IEA
- FKBP6: located in, EXP PMID:36150389; IEA
- RNF7: is active in, IDA PMID:16874460; IBA | located in, NAS PMID:10082581; TAS PMID:10082581; IEA
- SALL1: is active in, IBA | located in, IDA (part of adenohypophysis) PMID:12065233; IDA PMID:16443351; ISS; IEA
- RBM5: is active in, IBA | located in, TAS PMID:10352938; IDA PMID:18951082; IEA
- SLC2A4RG: is active in, IBA | located in, NAS PMID:10825161; IEA
- SOX11: is active in, IBA | located in, IDA PMID:17934069; EXP PMID:24886874; EXP PMID:35938035; IEA
- DPH3: located in, IDA PMID:14980502; IEA
- HEXIM2: located in, EXP PMID:15994294; IEA; ISS
- FRK: located in, TAS PMID:7696183; IEA
- PCID2: located in, IDA PMID:23591820
- MAFB: is active in, IDA PMID:27208706; IBA | located in, NAS PMID:23661758; TAS PMID:8001130; IEA
- TENT5B: located in, IDA PMID:32009146; IEA
- CPEB1: is active in, IBA | located in, EXP PMID:18923137; ISS; IEA
- MMS22L: located in, EXP PMID:21055983; EXP PMID:21055984; IDA PMID:21113133; IEA
- STK11: is active in, IBA | located in, IDA PMID:12805220; IDA PMID:18854309; EXP PMID:23612973; IEA
- KLK3: located in, HDA (part of sperm) PMID:21630459
- AKNA: located in, EXP PMID:11268217; IEA
- YBEY: located in, IDA PMID:22042635; IEA
- RNF38: located in, IDA PMID:23973461; IEA
- RPUSD4 (RNA pseudouridine synthase D4): located in, EXP PMID:23435261; IEA
- CDK5R1: located in, EXP PMID:18507738; ISS; IEA
- GTF3C3 (general transcription factor IIIC subunit 3): is active in, IBA | located in, IDA PMID:17409385; IEA
- IQSEC1: located in, EXP PMID:11226253; IEA
- DLGAP5: is active in, IBA | located in, IDA PMID:12527899; IEA
- PRDM10: is active in, IDA PMID:36440963; IBA | located in, IEA
- LRRFIP1: is active in, EXP PMID:14522076; IBA | located in, IEA
- ATXN3: is active in, IBA | located in, IDA PMID:24548080; EXP PMID:30455355; IEA
- ABRAXAS2: is active in, IBA | located in, EXP PMID:21282113; EXP PMID:22974638; EXP PMID:24075985; EXP PMID:25283148; 1 more
- JARID2: is active in, IBA | located in, IDA PMID:20075857; NAS PMID:29348366; EXP PMID:29499137; NAS PMID:33514705; 1 more
- SPRED1: located in, EXP PMID:16115197; IEA
- DLX4 (distal-less homeobox 4): is active in, IBA | located in, NAS PMID:11069021; EXP PMID:25954033; IEA
- KLF13: is active in, IBA | located in, EXP PMID:17513757; IEA
- RFXAP: is active in, IBA | located in, IDA PMID:10938133; IEA
- SPIB: is active in, IBA | located in, EXP PMID:12393575; IEA
- KDM1B: located in, EXP PMID:30664650; IEA; ISS PMID:19727073
- SMOX: located in, IDA PMID:18422650; IEA
- PPP4R2: is active in, IBA | located in, IDA PMID:20154705; IEA
- DUSP18: located in, IDA PMID:12408986; IEA
- EGR2: is active in, IBA | located in, IC PMID:14532282; ISS; IEA
- CLN3 (CLN3 lysosomal/endosomal transmembrane protein, battenin): located in, IDA PMID:10191116
- PRP4K: is active in, IDA PMID:29695716; IBA | located in, EXP PMID:12077342; IDA PMID:20118938; IEA
- TRMT1: is active in, IDA PMID:28784718; IDA PMID:33499731; IDA PMID:38814682; IBA | located in, IEA
- HNRNPH3: located in, IDA PMID:22720776; TAS PMID:8999868; IEA
- SMYD3: is active in, IBA | located in, IDA PMID:25738358; IEA
- SETDB1: is active in, IBA | located in, IMP PMID:27732843; IEA
- ARID3B: is active in, IBA | located in, NAS PMID:10446990; IEA
- HCFC2: located in, IDA PMID:10196288; IEA
- GCHFR: is active in, IBA | located in, IDA PMID:16778797; IEA
- TET1: is active in, IBA | located in, IC PMID:19372391; NAS PMID:28554894; EXP PMID:36056023; ISS; 1 more
- NR1D2: is active in, IBA | located in, IDA PMID:17892483; IDA PMID:17996965; TAS PMID:7997240; IEA
- GPS1: located in, IDA PMID:24421388; IEA
- H1-5 (H1.5 linker histone, cluster member): is active in, IBA | located in, EXP PMID:10997781; EXP PMID:15911621; IDA PMID:21383955; EXP PMID:38530350; 1 more
- ATAD5: is active in, IBA | located in, EXP PMID:19755857; EXP PMID:20147293; NAS PMID:38871854; IEA
- RGS2: located in, IDA PMID:11278586 | part of, IDA PMID:10791963
- PSMB6: is active in, IDA PMID:34711951; IBA | located in, EXP PMID:12181345; HDA (part of sperm) PMID:21630459; NAS PMID:32134919; NAS PMID:35858375; 1 more
- TRAPPC2: located in, EXP PMID:20498720; IDA PMID:25918224; IEA
- CBX4: located in, EXP PMID:12679040; EXP PMID:17018294; EXP PMID:18927235; IDA PMID:21282530; 4 more
- DUSP3 (dual specificity phosphatase 3): located in, EXP PMID:10224087; IDA PMID:16604064; EXP PMID:27346674; IEA
- APOE: located in, HDA (part of sperm) PMID:21630459
- SUV39H2: is active in, IDA (part of trophoblast cell) PMID:30111536; IBA | located in, IEA
- LAP3: located in, HDA (part of sperm) PMID:21630459
- ELAC1: is active in, IBA | located in, IDA PMID:21593607; IEA
- STRAP: is active in, IEA | located in, IEA
- HIGD1A: part of, IEA
- AMDHD2: located in, HDA (part of sperm) PMID:21630459
- PEG10: located in, EXP PMID:12810624; IEA
- ITPKC: is active in, IBA | located in, IDA PMID:12747803; IEA
- MAF: is active in, IBA | located in, NAS PMID:23661758; IEA
- ZNF346: located in, IDA PMID:10488071
- ATP5PB: located in, HDA (part of sperm) PMID:21630459
- DOT1L (DOT1 like histone lysine methyltransferase): is active in, IBA | located in, IDA PMID:15851025; IEA
- ZNF395: is active in, IBA | located in, IDA PMID:14625278; IEA
- BCAS2: located in, EXP PMID:12169396; EXP PMID:20176811; IDA PMID:28076346; EXP PMID:28502770; 4 more
- TOP2A: is active in, IBA | located in, IDA PMID:10788521; IDA PMID:10959840; IDA PMID:16611985; EXP PMID:17567603; 4 more
- GRB2: located in, IDA PMID:21179510; EXP PMID:37328606; IEA
- TUBB2B: located in, HDA (part of sperm) PMID:21630459
- SYCP2L: located in, EXP PMID:17374641; IEA
- ARFGEF1: located in, EXP PMID:14973189; IEA
- ZNF502: is active in, IBA | located in, IDA PMID:25556234; IEA
- FLYWCH1: located in, EXP PMID:33924684; IEA
- ERCC6L2: located in, IMP PMID:24507776; IDA PMID:32355287; IEA
- GRAP2: located in, IDA PMID:21179510; IEA
- UBIAD1: located in, IDA PMID:11314041; EXP PMID:12497587; IEA
- GNB1L: located in, IDA PMID:37541219; IEA
- SSB (small RNA binding exonuclease protection factor La): is active in, IBA | located in, IDA PMID:17308035; IDA PMID:24965446; IEA
- TCF12: located in, IDA; IDA (part of endoderm) PMID:21828274; IEA
- PNKP: is active in, IBA | located in, IDA PMID:10446193; NAS PMID:33087283; IEA
- TRIR: located in, IDA PMID:31272138
- RPS2: located in, HDA (part of sperm) PMID:21630459
- DNAJC7: located in, EXP PMID:11573955; IEA
- TENT4B: located in, EXP PMID:18172165; EXP PMID:21788334; NAS PMID:21855801; IEA
- PRKACA: is active in, IBA | located in, IDA PMID:21085490; HDA (part of sperm) PMID:21630459; IEA
- APBB3: is active in, IBA | located in, IDA PMID:12153398; IEA
- NUDT3: is active in, IBA | located in, IDA PMID:34788624; IEA
- PPP2R1A: is active in, IDA PMID:33243860; IDA PMID:34004147; IBA | located in, NAS PMID:11007961; IDA PMID:30611118; NAS PMID:32647223; IEA
- TTC3: located in, IDA PMID:20059950; EXP PMID:30203323; IEA
- HNRNPAB: located in, IDA PMID:12881431; ISS; IEA
- MAPK15: is active in, IBA | located in, IDA PMID:20638370; IDA PMID:21190936; IEA
- G3BP1: located in, EXP PMID:11604510; TAS PMID:9889278; IEA
- PKP3: is active in, IBA | located in, IDA PMID:24124604; IDA PMID:34058472; IEA
- SCCPDH: located in, HDA (part of sperm) PMID:21630459
- HERC2: located in, IDA PMID:20304803; IEA
- ERCC3: located in, TAS PMID:8663148; IEA
- TET2: is active in, IBA | located in, EXP PMID:25557551; IEA
- CYREN: is active in, IBA | located in, IDA PMID:24610814; IEA
- SOX30: is active in, IBA | located in, EXP PMID:10359848; IDA PMID:10359848; IDA PMID:29739711; IEA
- TFCP2: is active in, IBA | located in, IDA PMID:11003662; IEA
- TCFL5: is active in, IBA | located in, IDA PMID:9763657; IEA
- ANKRD11: located in, EXP PMID:15184363; IDA PMID:21782149; EXP PMID:25413698; EXP PMID:25556659; 1 more
- GADD45G: is active in, IBA | located in, IDA PMID:9827804; IEA
- DDB2: is active in, IBA | located in, EXP PMID:11705987; EXP PMID:12944386; IDA PMID:14751237; EXP PMID:16473935; 3 more
- TEN1: located in, IDA PMID:19854130; IEA
- CSE1L: located in, TAS PMID:9323134; IEA
- SPINDOC: is active in, IDA PMID:29061846 | located in, IEA
- STAT1: colocalizes with, IDA (existence overlaps cellular response to type II interferon; existence overlaps cellular response to interferon-beta) PMID:26479788 | is active in, IDA PMID:15322115; IDA PMID:18035482; IC PMID:9535918; IBA | located in, IDA PMID:10692450; IDA PMID:10973496; IDA PMID:15825084; IDA PMID:16306601; 5 more
- PARP2: located in, EXP PMID:10364231; IDA PMID:26704974; IEA
- POLA1: located in, IDA PMID:16762037; EXP PMID:27019227; IDA PMID:4084590; IEA
- API5 (apoptosis inhibitor 5): is active in, IBA | located in, IDA PMID:11075807; IEA
- KDM5C: is active in, IBA | located in, EXP PMID:17468742; IDA PMID:18078810; IEA
- RAD9B: located in, IDA PMID:14500360; IEA
- DNAJC8: is active in, IBA | located in, IDA PMID:27133716; IEA
- CDKN1C: is active in, IBA | located in, IDA PMID:16943770; IEA
- MBD6 (methyl-CpG binding domain protein 6): is active in, IBA | located in, IDA PMID:20700456; EXP PMID:24634419; IEA
- SKOR2: is active in, IBA | located in, IDA PMID:16200078; IEA
- KDM8: is active in, IBA | located in, IDA PMID:20457893; EXP PMID:28982940; IEA
- ORC4: located in, IDA PMID:21383955; NAS PMID:32808929; IDA PMID:9353276; IEA
- FOXP4: is active in, IBA | located in, IDA PMID:25027557; IEA
- PCGF5: located in, IDA PMID:21282530; EXP PMID:25519132; IEA
- ACAD9 (acyl-CoA dehydrogenase family member 9): located in, IDA PMID:21237683
- ALDOA: located in, HDA (part of sperm) PMID:21630459
- RPL3: located in, HDA (part of sperm) PMID:21630459
- WDR48: located in, EXP PMID:18032488; IDA PMID:18082604; NAS PMID:30466959; IEA
- JPT2: is active in, IBA | located in, IDA PMID:15094197; IEA
- HMGN2: is active in, IBA | located in, IDA PMID:16204630; IEA
- YARS1: is active in, IDA PMID:22291016; IDA PMID:25533949 | located in, IEA
- TCIM: is active in, IBA | located in, IDA PMID:16424001; IDA PMID:17603013; IEA
- RMP24: located in, IDA PMID:40413743; IEA
- FKTN: located in, IDA PMID:18808525; ISS; IEA
- APEX1: is active in, IBA | located in, IDA PMID:15942031; IDA PMID:19934257; IDA PMID:9119221; IEA | part of, IDA PMID:28404743
- ODF2: located in, HDA (part of sperm) PMID:21630459
- ALAD: located in, HDA (part of sperm) PMID:21630459
- RPRD1B (regulation of nuclear pre-mRNA domain containing 1B): located in, IDA PMID:22231121; IDA PMID:22264791; IEA
- ACTR2: located in, IDA PMID:17220302; IDA PMID:29925947; IEA
- TOPBP1 (DNA topoisomerase II binding protein 1): located in, EXP PMID:11395493; EXP PMID:12697828; EXP PMID:12773567; NAS PMID:22369660; 2 more
- AKT2: located in, EXP PMID:17565718; IDA PMID:20059950; TAS PMID:21432781; IEA
- TRIM69: located in, IDA PMID:23131556; IEA
- MAF1: is active in, IDA PMID:20233713; IBA | located in, EXP PMID:17505538; IDA PMID:20543138; IEA
- KRT9: located in, HDA (part of sperm) PMID:21630459
- SNRPB (small nuclear ribonucleoprotein polypeptides B and B1): located in, EXP PMID:11574479; EXP PMID:11991638; NAS PMID:21113136; EXP PMID:26912367; 6 more
- HHEX: located in, IDA PMID:12554669; IDA PMID:12588764; IDA PMID:12826010; ISS; 1 more
- SKIC2 (SKI2 subunit of superkiller complex): located in, EXP PMID:16024656; IEA
- TUBA1C (tubulin alpha 1c): located in, HDA (part of sperm) PMID:21630459; IDA PMID:22720776
- CAD: located in, IDA PMID:15890648; IEA
- SAAL1: located in, IDA PMID:22127701; IEA
- SPMIP6: located in, IDA PMID:15242845; HDA (part of sperm) PMID:21630459; IEA
- AHCTF1 (AT-hook containing transcription factor 1): located in, IDA PMID:17098863; EXP PMID:27341616; IEA
- MEAF6: located in, IDA PMID:18794358
- CD74: located in, IDA (part of vascular associated smooth muscle cell; part of macrophage) PMID:19423618
- UBE2V1: is active in, IBA | located in, TAS PMID:9305758; IEA
- SERTAD2: is active in, IBA | located in, IDA PMID:16098148; IEA
- TRIM22: located in, IDA PMID:17156811; TAS PMID:7797467; IEA
- ETHE1: located in, EXP PMID:12398897; IEA
- PTGES3: is active in, IBA | located in, HDA (part of sperm) PMID:21630459

GO term: nucleus
A membrane-bounded organelle of eukaryotic cells in which chromosomes are housed and replicated. In most cells, the nucleus contains all of the cell's chromosomes except the organellar chromosomes, and is the site of RNA synthesis and processing. In some species, or in specialized cell types, RNA metabolism or DNA replication may be absent.
Identifier: GO:0005634
Synonyms: cell nucleus
Parent terms: is a intracellular membrane-bounded organelle
Child terms with annotated genes: nuclear envelope (464); nuclear microtubule (1); nuclear lumen (4327); nuclear inclusion body (12); germ cell nucleus (33); megasporocyte nucleus (2); pronucleus (16); nuclear protein-containing complex (1490)
